GO term: regulation of SNARE complex assembly
Species: Xenopus laevis
Database: Gene Ontology annotations
Description: Any process that modulates the frequency, rate or extent of assembly of the SNARE complex. The SNARE complex is a protein complex involved in membrane fusion; a stable ternary complex consisting of a four-helix bundle, usually formed from one R-SNARE and three Q-SNAREs with an ionic layer sandwiched between hydrophobic layers.
Identifier: GO:0035542
Parent terms: is a regulation of protein-containing complex assembly
Regulates: regulates SNARE complex assembly
Aspect: biological process
Evidence codes: IEA electronic annotation

Genes annotated directly (1):
- stxbp6.L (syntaxin binding protein 6 L homeolog): acts upstream of or within, IEA
